Disease: Antley-Bixler syndrome
Species: Homo sapiens
Database: Rat Genome Database disease ontology annotations
Description: A craniosynostosis that is characterized by radiohumeral synostosis present from the perinatal period.
Identifier: DOID:0081289
Synonyms: Antley and Bixler's syndrome; Antley-Bixler syndrome phenotype; combined partial deficiency of 17-hydroxylase and 21-hydroxylase; multisynostotic osteodysgenesis; multisynostotic osteodysgenesis with fractures; multisynostotic osteodysgenesis with long bone fractures
Parent terms: is a steroid inherited metabolic disorder; is a syndrome; is a craniosynostosis
Child terms with annotated genes: Antley-Bixler syndrome with disordered steroidogenesis (2); Antley-Bixler syndrome without disordered steroidogenesis (2)
Evidence codes: EXP inferred from experiment; IAGP association of genotype and phenotype; ISO sequence orthology

Genes annotated directly (3):
- CYP51A1 (cytochrome P450 family 51 subfamily A member 1): ISO PMID:21705796
- FGFR2 (fibroblast growth factor receptor 2): EXP from CTD PMID:9605588; IAGP from ClinVar PMID:10067911; IAGP from ClinVar PMID:10394936; 6 more
- POR (cytochrome p450 oxidoreductase): EXP from CTD PMID:14758361; IAGP from ClinVar PMID:14758361; IAGP from ClinVar PMID:18230729; 1 more
